Set: IGF1R
Organism: Homo sapiens
Source: Harmonizome dataset Hub Proteins Protein-Protein Interactions
Set type: hub protein
Association: protein-hub protein associations from aggregated protein-protein interaction data
Measurement: association by data aggregation
insulin-like growth factor 1 receptor. This receptor binds insulin-like growth factor with a high affinity. It has tyrosine kinase activity. The insulin-like growth factor I receptor plays a critical role in transformation events. Cleavage of the precursor generates alpha and beta subunits. It is highly overexpressed in most malignant tissues where it functions as an anti-apoptotic agent by enhancing cell survival. Alternatively spliced transcript variants encoding distinct isoforms have been found for this gene. [provided by RefSeq, May 2014] (NCBI Entrez Gene Database, 3480)
Link: http://www.ncbi.nlm.nih.gov/gene/3480

Genes (205):
GIGYF1 GNA12 CSK SLC6A1 ACTC1 NTRK3 CTNNB1 FGF17 FGF3 FGF16 HOXA10 GNA13 UBC FYN MERTK FGF5 SOCS2 GTF2I RACK1 MDM2 MAPRE1 KL TRIM39 IRS2 CAV1
CRYGB GJA1 MUC1 VEGFA GAB1 ESR1 HCK ITGB1 IRS4 MST1R JAK1 BMX PIK3CB INSR FGF18 CCN5 PGF IRS1 IGF1R BCAR1 IGF2 PRDX6 GRB10 SRC CD28
ADRB2 GAB2 YWHAE CRKL FGF21 LPP NAPG FIP1L1 PRKCA FGFR1 ARRB1 PIK3CG MAP2 ANXA1 CD6 FGF10 IGF1 MAP3K5 HLA-A PIK3R5 FGF2 LPXN IFNAR1 DDX3X JAK2
HRAS FGF1 PTK2B HSPD1 CRK GNAI3 PPP1R11 VAV1 ALK EHD1 YWHAB SHC1 FGFR3 SNAP29 NTRK1 EGF PDPK1 YWHAG CBL GRB2 ADAM15 CTNND1 ETS1 SHC4 CD34
SDC3 GNAO1 SKAP2 FGF20 TEC GIPC1 BAIAP2 CCDC88A PLCG1 NAMPT PTPRE CD3G MET DOK5 KIT CDK1 PIK3CD PDGFC FGF23 PDGFA FGF9 NRAS PDGFB VAV3 STAT3
TGFA ACTB EEA1 FABP4 HLA-G EFS JAK3 FGF22 VCP KRT27 KRAS FGF13 LCP2 VEGFC ADAM23 GHR CSF1R SHC3 FGF6 BTK PTPN11 TKT LTAP1 FGF12 PIK3CA
RET SOCS1 IL2RB PDGFD HNRNPH1 KDR FGF14 NEDD9 EGFR FGF7 ARHGEF12 TDO2 SPRY4 BLNK PRKCD HGF PIK3R3 YES1 ACLY VEGFB FGF4 PRKD1 SLC23A3 YWHAZ FABP3
SHC2 DOK4 PLCG2 PIK3R2 DAB1 SOCS3 PXN BDKRB2 IGFBP3 VEGFD VAV2 GNAI1 PIK3R1 PTK2 TXK FGF19 GNAI2 FGF11 INS PTPN1 SH2B3 RASA1 FGF8 PDLIM1 NEDD4
CTTN GNAZ CEP152 IFNAR2 GNAS
